# Sulfamate

Organism: Homo sapiens
Source: DSigDB
Evidence: Therapeutic Target Database

Inhibitor (4):
CA1, CA2, CA4, CA9
